# ZNF764 (zinc finger protein 764)

Organism: Homo sapiens
Source: ChEA3 tissue library, all tissues
Content: genes co-expressed with the factor in samples of this tissue

Co-expressed genes (300):
DYNLL1P1 RP11-180I4.1 OR4C2P CYP2AC1P SLC9A4 OPA3 HERC2P5 HERC2P8 AC108059.1 SPNS1 ZSCAN18 KMT5C SPACA6 ZNF793 OR2B2 AL354828.2 NAT14 ZNF554 ZNF274 NKIRAS2 TSLIG3C OR2B6 RP11-15G8.1 CTB-159G17.3 DRAXIN
RP11-2I17.1 RP11-583F2.1 RP11-257K9.8 AC002310.13 AC004953.1 C3orf85 ZKSCAN3 CTB-85P21.1 AC092798.2 RP5-1174J21.1 MEX3A RPL34P1 RP11-334E6.2 MAPK6P4 CBX3P2 METTL21A CCNB3P1 RPL9P5 SPATA33 ZNF713 ZNF428 TFAP4 AP4S1 RAD51D VPS33B
KRT42P RP11-345J4.5 QPCTL SPINK9 VWA5B1 ETFBKMT PEX26 RAB4B DISP2 RP11-307A17.2 RPS6P20 PSPN TMEM266 GTPBP3 CMB9-22P13.1 ACTR3C MDS2 ZIC4 KCNG4 DALRD3 YPEL1 ODAPH RDH13 RP5-1000K24.2 AP006285.1
AP006285.2 ZBTB8B MAB21L3 TRAPPC4 GTF2IRD2 XKR4 CLUHP3 PLCXD1 ZNF665 FAM221A ASB16 OLA1P2 LRRC36 TMC7 SPIRE2 ORAI2 CTD-2547L16.3 ZNF835 ZNF70 SLC22A2 FEZF2 CDK10 AC013474.4 AC156455.2 AC074019.2
XXBAC-BCX105G6.12 USP49 FBXO48 HCAR1 MED18 MMP24OS RP11-510M2.7 MTND4P30 C19orf44 KLK11 RSU1P2 RP11-283C24.2 GEMIN6 RP11-531F16.3 REX1BD FAM106A RP11-128B16.5 LRTOMT ZSCAN2 MPLKIP RP11-648O15.1 AC110926.4 TCN1 ZNF419 ARMC10
ZBTB8A C15orf40 ZC3H8 HES5 LRMDA ITGAD SPC25 GDAP1L1 RND1 SLC35E3 ZNF213 ZNF431 HES4 KLHL35 IZUMO2 BBS5 TRIM73 NMNAT1 TMEM105 SOBP RASGRP3 C5AR2 ANKRD12 GATD1 TRAPPC2
LBHD1 OR1AB1P GNRHR2 HSP90AB7P HAP1 RP11-503N18.5 RP11-61F5.1 ATF6B RP11-430L17.1 CLN3 POFUT4 ZNF891 FBXO16 GTF2IP7 GNG4 KLHL33 RP13-15M17.1 AC111200.2 MSANTD1 YWHAQP5 TBXA2R ZNF566 RP11-339B9.1 PCDHB16 EPHA10
RPS6KA5 KB-1980E6.2 AC012454.4 DAND5 GPC2 RP11-111M22.2 MINAR2 CARD14 RP11-1079K10.1 INSYN1 CTD-2521M24.4 PIN1 CA5A ZNF747 ZNF785 DZANK1 HEMK1 CFAP97D1 TEX11 RP11-49P4.7 GSTT4 STOML1 LA16C-17H1.3 MKRN9P CCDC112
ZFP14 RPL13AP2 NSUN5P2 WDR83 SPRYD4 DUSP28 POMT2 HINFP ZNF48 IL40 RP11-235D19.2 RNF125 ASB8 AC073551.1 ZFPM1 ATP1A4 PDE12 RUFY2 CCDC38 LINC03042 USHBP1 LUC7L RP11-809N15.3 DOCK8-AS1 MCRIP2
PIP5KL1 HSPE1P10 DDX51 ANKK1 NDUFV3 DNAJC18 TMEM25 UBE2Q2P1 NDUFAF5 ASB18 ZNF209P MTND6P25 PI4KAP2 UNGP1 SLC35E2A YIPF4 CHAF1B AP1M1 RP11-44D5.1 DDAH2 ING5 METTL6 ZNF735 KLHL26 COQ6
OR4F13P CHRNA7 LHX2 CNR2 SCAND2P UBXN2A MPV17L MTND4P32 ANKRA2 IDO2 AC010886.2 RP11-153M7.3 TONSL MAST1 LPO PLEKHH3 CCT6B EGFL8 TSSC2 SAT2 ZNF20 PSMD10P2 SURF1 REEP2 C19orf47
FRMPD1 PRR19 XKR6 PKNOX1 ZNF774 LRRC74B RPS11P6 ISG20L2 XPNPEP3 RPL13 PTGES3L ZNF268 RP11-347C12.3 CTD-2542C24.2 PCDHB13 PROSER3 PANO1 ZNF556 FAM221B VPS37D TTC3 CDC27P3 MORN4 RP11-331G2.6 CMC2
